Organism: Homo sapiens
Source: Enrichr library DepMap CRISPR GeneDependency CellLines 2023
Set type: genes whose CRISPR knockout reduces the fitness of a cancer cell line
Resource: https://depmap.org/

Genes (317):
ACACA, ACOX1, ACTR5, ADSS2, AGAP2, AIFM1, AKR7A3, ALG10, ALG10B, AMY2A, ANAPC13, ANKRD36, AQP7, ARHGAP11A, ARHGEF5, ATP23, ATP5MG, ATXN10, AVIL, B4GALNT1, BAZ1A, BCAP31, BET1, BIRC6, BRAP,
BRAT1, BRCA1, BTAF1, C18ORF21, CA5A, CAB39, CACYBP, CAD, CAND1, CASC3, CCDC12, CCDC6, CELA1, CEPT1, CLK2, CNOT9, COASY, COXFA4, CPAMD8, CSDE1, CSH2, CTDSP2, CWC25, CYFIP1, CYP27B1,
DDA1, DEF8, DNAJA1, DNAJB6, DNAJC13, DPM2, DPPA3, DTX3, EEF1A1, EEF1AKMT3, EEFSEC, EIF1AY, EIF5AL1, EMC1, EMC4, ESCO2, FADD, FAF2, FBXO42, FCGR1A, FDX1, FOSL1, FOXO3, FUBP1, GGTLC1,
GMNN, GNG5, GOLGA6L6, GOLGA8N, GOLGA8R, GOLT1B, GOSR1, GPAT2, GPI, GRAP, HAPLN2, HCN2, HECTD1, HK2, HSD3B1, HSP90AA1, HSPA13, IGFBP6, IL6ST, INTS10, INTS13, INTS14, INTS15, INTS4, IPPK,
IRS2, ITGB5, ITGB7, JAK1, JUNB, KAT7, KATNB1, KCTD10, KDM8, KIFBP, KLHDC8A, KMT5B, KRT6A, KRT71, KRT78, KRT79, KRT8, KRT83, KRT85, KRT86, KRTAP10-1, KRTAP10-9, KRTAP19-3, KRTAP21-1, LAMTOR4,
LCE1F, LCE2C, LENG8, LGALS9, LGALS9B, LIFR, LMOD3, LRATD2, LRRC37A2, LRRC37A3, LTB4R, LYSMD1, MAEA, MAP1LC3B, MARCHF9, MBTPS2, MCMBP, MCTS1, MEAF6, MED19, MED24, METTL1, METTL15, MIOS, MIX23,
MLX, MRPL17, MRPL58, MSL1, MT1A, MT1G, MT2A, MYO1H, NAA35, NAMPT, NASP, NCKAP1, NCOA4, NDE1, NDUFA13, NDUFA9, NDUFB1, NFRKB, NKX2-1, NPM1, NR2C2AP, NRAS, NRDC, NSMCE2, NSRP1,
NUP35, NUTM2A, NXT1, OR10A4, OR10H1, OR1D5, OR2T2, OR4C46, OR4D2, OR4D9, OR4K1, OR4N2, OR7G2, OS9, OTUD5, PARD3, PCNX3, PEX13, PEX6, PGP, PIK3R4, PKP2, PNKP, POLR1G, POLR3D,
POTEH, POU5F1B, POU6F1, PPP6C, PRDX2, PRRC2A, PSMG1, PSTK, PTBP1, PTDSS1, PTK2, PTMS, RAB10, RAB1A, RAB6A, RAB7A, RABIF, RABL2A, RASA4, RBM10, RBM12, RFC1, RFK, RIPK3, RNASEK,
RNF40, RPL13A, RPL15, RPL21, RPL23A, RPL35A, RPL36A, RPL6, RPL7L1, RPRD1B, RPS10, RPS2, RPSA, RRAGA, RRN3, RSAD1, SBNO2, SCG5, SCYL1, SEPHS2, SEPSECS, SEPTIN14, SHLD2, SHOC2, SLC2A1,
SLC33A1, SLC39A10, SLC4A7, SLX4, SMAGP, SMG1, SNRNP48, SNRPD3, SPAG5, SPATA31A7, SPINT2, SPRR1B, SPTSSA, SQLE, SREBF1, SSBP1, STARD7, STAT3, TADA2A, TBL1XR1, TCERG1, TEKT4, TEN1, THAP5, TIMM17A,
TIMM50, TIPARP, TKT, TLN1, TMEM41B, TMSB4X, TNNT2, TNS2, TOX4, TSC22D2, TSPAN31, TUBB4B, TUFM, TYRO3, UBA5, UBA6, UBC, UBE2G2, UBE2H, UBE2S, UBR5, USE1, USP15, USP17L10, USP17L13,
USP18, UTP14A, UXS1, VPS16, VPS39, VPS4A, VPS4B, VPS52, VTI1B, WDR26, WDR36, WDR70, XRCC2, YTHDF2, YWHAZ, ZC3H13, ZDHHC11

Gene list: NCI-H2087
